Set: positive regulation of protein phosphorylation
Species: Homo sapiens
Database: Harmonizome dataset GO Biological Process Annotations 2015
Description: Any process that activates or increases the frequency, rate or extent of addition of phosphate groups to amino acids within a protein. (Gene Ontology, GO_0001934)
Link: http://amigo.geneontology.org/amigo/term/GO:0001934
Set type: biological process

Genes (708):
LMNA ADRA2B CDC25B MET IRAK2 PFN2 IL18 RBPMS NOD2 SNX9 BCL2 MAP3K2 MAP3K9 IFNA6 ERN1 BMP5 MAPRE3 RAPGEF2 ICAM1 TNFRSF10B ADCY8 NCKAP1L RPS6KA5 YIF1A IL23R
STK11 MAP2K2 CDK5R2 PREB SYK MAP3K14 HSPA5 IGF1 SHC2 RALB AVPI1 SPAG9 RSPO1 ADAM9 PLCG1 PHIP IFNA14 VEGFC EGF JTB HAX1 MAPK1 ZBTB17 TNFSF11 TGFB2
IKBKG LACRT FNIP1 EDN1 MAP3K8 MMP9 SNCA RAC1 GFPT1 YWHAB DLG1 TLN1 MAPKAPK5 UBC RIPK3 CCL19 NPTN FLT4 IL4 GADD45G THBS4 CENPE GSK3A FGF10 ARAF
AKT1 TNFRSF11A MALT1 DNAJB11 TAOK1 IFNK SPHK1 MADD PDCD10 HTR2A RAP1A DAB1 INS F2R RPS6KA4 PTK2 MAP3K12 STRADB SASH1 PRKD2 ARL2BP IL2 IL1B IL15 LRP8
INHA PROX1 GRM4 ANG RAD50 DDIT3 BMP3 MAP2K3 BMP10 EDEM1 RELN FCER1A CCDC88A CLIP3 DRD2 SYVN1 DUSP19 IL6 PRKACA CCNB1 CALCA MAP2K5 PDE6H FGF19 S1PR2
INHBE PDGFA GDF1 FZD5 RACK1 AJUBA TREM2 FGF7 P2RX7 ILK DOK7 DNAJC3 OSM IFNB1 THPO PROK1 ADRA2A AKT2 NRK HTR2B BMP7 KIDINS220 CD36 TRAF4 IL23A
CDK5R1 ADAM8 SBK2 CSNK2B MAP3K3 ADAM17 TAB1 CCN2 TAOK2 IGFBP1 PPP2R5B PARK7 SLC27A1 MMD2 HSP90B1 CHRNA3 PPP2R3C PRKCZ EFNA1 ADCY5 PSMD10 DAB2 SIRT1 RB1CC1 GDF3
PDE6G TLR9 TRAF7 WNT11 CALR PRKAR2B PDPK1 MEF2C STRADA PTK2B CCL5 HGF FZD8 NGF ISL1 GOSR2 MYDGF DIRAS2 SAA1 ATF4 OPRD1 LEFTY1 TNFSF15 KDR ZP4
LAT CD40 CD4 TEK CCL21 LEP PRKACG CAMK1 HRAS IL3 WNK3 TNF PINK1 PRKAG1 NTRK1 SRCIN1 EPGN GNAI2 PRKAG2 PLK1 AKTIP HACD3 PRKAR1B FGFR3 MAP3K20
EGFR CDK5 CCNK C5 RAPGEF1 ACADVL IFNA7 GDF5 ALK ASNS RAP2A IL12A EHD4 KLHDC3 ADCYAP1 IFNA10 JAK2 ERBB4 WNT3A SLC11A1 SSR1 GDF11 SOX9 UNC119 HIPK2
TNFRSF14 ADCY9 FBXW7 MLST8 ERCC6 DVL3 UCN PIK3R5 CDON MAP3K15 IFNA4 PDGFRB RAPGEF3 TNIK TGFA VANGL2 MDFIC TAB2 TNFRSF10A FGFR1 IL31RA PRKAR1A PROK2 GDF15 ANGPT1
CCNY IFNA21 PELI2 ADCY7 TP73 MRE11 TLR3 TATDN2 SQSTM1 BMP2 STK4 ACVR2A RIPK1 ADCY4 PIK3CG DIRAS1 LCK GPER1 PARP16 PAK2 ATF3 ADCY2 MAP4K2 RIPK2 PROM2
LPAR3 ADCY3 NRG3 EIF2S1 ATG14 GHR DBNL FPR1 CTF1 BAG4 CEMIP IL13 EDNRB TGFB1 PILRB EZH2 CSK CLSPN DCTN1 MOS IRAK1 IFNL1 SRPRB NTRK2 BAX
MAGI3 TNFRSF1A ANGPT4 EDNRA GCG HES1 DNAJB9 NTF3 MAP3K19 IFNA17 EPHA4 PIK3CA CCR7 NODAL HYOU1 SEMA7A PLA2G6 TNK2 TBX1 GPRC5B KITLG PDGFC PIK3CB FZD1 EIF2AK2
FGF4 ADD1 CRKL EIF2AK3 KDELR3 MAPK11 MAP2K1 CRK ABL1 P2RY1 PDGFB LTF IL6ST ECT2 TPD52L1 VEGFA HES5 HDGF BCAR3 CREBL2 TAOK3 RPTOR PKN1 SFRP2 LYN
IL20 CD24 ACVR1B CUL7 CXCL8 TGFBR2 IL1RN ADORA1 EREG INHBB MMD IL34 DYNAP TENM1 ARRB2 CCL2 MAPKAPK3 MAPK8IP3 PPP2CA ADRB2 ADRA2C MAS1 ERBB3 PIK3R6 ERP29
PKD2 TGFB3 FGF2 CLCF1 CAPRIN2 TLR4 ITGA5 C1QTNF2 MAPKAPK2 DDRGK1 GHRL ATP2B4 PTPN11 ATP6V0D1 FLT3LG PDIA5 SEC31A PDIA6 SHC1 DVL2 PTPRC MST1R SOD1 MAP3K21 CDK1
LAMTOR2 ADIPOQ ELANE ZP3 PRKAR2A CSF1R INHBA PRKD1 AXIN2 FLCN TOM1L1 KIF14 CRH CACUL1 CDK2AP1 CAB39 MIF TPP1 FZD10 CAV1 ACVR1 CD81 AIF1 VAPB PSEN1
ZEB2 MBTPS1 GDF2 TP53 ACE INSR FIZ1 SDC4 IQGAP1 CCN1 NIBAN1 GSK3B PLAUR UBA52 DAB2IP MUC20 HFE IQGAP3 MAP2K4 CARD14 CDK9 MAP3K11 FBH1 NBN RGCC
ARRB1 MAP2K6 LRRN3 NTRK3 MAP3K4 ACVRL1 IL6R COPS8 SENP2 PLA2G1B KIT GDF6 BRAF CD74 VTN SERP1 VLDLR IL21 ARHGEF2 TTK ALS2 NOD1 MOB2 FLT3 AVP
CCND2 CSPG4 LIF RARRES2 FRS2 TAB3 TGFBR1 MAP3K1 ERBB2 PLCE1 TRAF6 MAVS ENG LCP2 TLR6 RPS27A NOX4 IFNA2 FZD4 CHI3L1 AXIN1 CSNK1D TXN PRR5L EFNA5
GDF7 AGT CLU PRKCA MBTPS2 PRKAA1 C5AR1 INHBC KNDC1 IFNW1 IGF2 RAP2C SPRY2 BDNF MUSK EDN3 WFS1 DDX11 MAPK14 EMP2 BMP6 TBK1 DRD4 LPAR2 MUL1
MAP2K7 MAPK3 MAP3K10 IFNA5 EPO ABI1 BMP15 IFNA16 NKX3-1 RICTOR FLT1 PXN XBP1 IFNA8 GDF9 BMPR2 ARFGAP1 PLPP3 BAK1 MAP4K1 ACVR2B DAXX STK3 AKAP9 WNT7B
IL24 ITGA1 DOCK7 NRP1 CTDSP2 MAP3K5 ADCY1 ITGB1BP1 MAPK9 ADCY6 GREM1 GADD45A MAP4K5 MSTN PIN1 MAP3K7 NEK1 MAPK15 PRR5 SPDYA IFNG IL5 GRM5 DDR2 CCND3
IL12B CSF3 MTOR CRIPTO ATF6 CNTF RAF1 PRKACB THBS1 MAGED1 S100A12 PAK3 CD44 MT3 CSF1 FNDC1 CARD10 RASGRP1 HDAC3 MAPK10 TERF2IP FNIP2 UBB CXCR4 CD3E
TPX2 PDE5A SMYD3 KISS1R CARTPT ZFP91 MAP3K13 HERPUD1 LPAR1 ITGB1 CDC42 TSPYL2 WNT1 SEMA4D FGF18 STIL CIB1 PSRC1 MDFI HPX BMP4 PKD1 BMPR1A FGF1 GDF10
ITGB3 CCK PRLR GADD45B GNG3 MARK2 EXTL3 NRAS CCND1 CSF2 CXXC1 ADORA2B FKBP14 NEK10 HSPA2 HSP90AB1 DBF4B GH1 KRAS NRG1 LEFTY2 LATS1 BIRC7 BMP8B AFAP1L2
FGF13 GAB1 MAP3K6 RAP2B GATA1 F2 CAMP LRRK1 TRAF2 PTPN1 C3 CRLF1 ITLN1 ACSL1 SMAD4 NEURL1 CD80 SRPRA IL11 PPP1R15A LRRK2 CCNQ IFNE PAK1 CDKN1A
ANXA2 SRC WIPI1 BMP8A WNT5A GRM1 MAD2L2 GAS6
